# Cartilage-hair hypoplasia

Organism: Homo sapiens
Source: Enrichr library Rare Diseases GeneRIF Gene Lists
Set type: genes associated with a disease
Resource: https://www.ncbi.nlm.nih.gov/gene/about-generif

Genes (9):
- MMP13 (matrix metallopeptidase 13)
- POP1 (POP1 ribonuclease P/MRP subunit)
- POP5 (POP5 ribonuclease P/MRP subunit)
- RET (ret proto-oncogene)
- RMRP (RNA component of mitochondrial RNA processing endoribonuclease)
- RPP40 (ribonuclease P/MRP subunit p40)
- RSAD2 (radical S-adenosyl methionine domain containing 2)
- SBDS (SBDS ribosome maturation factor)
- TERT (telomerase reverse transcriptase)
